Organism: Mus musculus
Source: Gene Ontology annotations (part 4 of 5)
Aspect: cellular component
Further genes annotated only to more specific terms: 4426
Evidence codes: EXP inferred from experiment; HDA high-throughput direct assay; IBA biological aspect of ancestor; IC inferred by curator; IDA direct assay; IEA electronic annotation; IGI genetic interaction; IMP mutant phenotype; ISA sequence alignment; ISM sequence model; ISO sequence orthology; ISS sequence or structural similarity; NAS non-traceable author statement; RCA reviewed computational analysis; TAS traceable author statement

Genes annotated directly, continued:
- Pde3b: located in, IDA PMID:10454575; IDA PMID:10952971; IEA; ISO
- Pde4a: located in, IDA PMID:23008439; IEA
- Pde4b: located in, IDA PMID:23008439
- Pdpn: located in, EXP PMID:10574709; IEA; ISO
- Pecam1: located in, IDA (part of epithelial cell) PMID:16691571
- Peli2: located in, IDA PMID:16831874
- Pi4k2a: is active in, IDA PMID:19010779 | located in, EXP PMID:19581584; ISS; IEA; ISO
- Pik3ap1: located in, IDA PMID:22187458
- Pik3c2g: located in, IDA PMID:9514948; IEA; ISO
- Pik3r1: located in, IDA PMID:16043515; IEA
- Pik3r6 (phosphoinositide-3-kinase regulatory subunit 6): located in, IDA PMID:19906996
- Pip5kl1: located in, EXP PMID:14701839; IEA
- Pitpna: located in, ISS PMID:11980708
- Pkd2l2: is active in, IBA | located in, EXP PMID:20043191; IEA
- Plch1: located in, IDA PMID:15702972; ISS; IEA; ISO
- Plek2: located in, IDA PMID:10548495
- Plekha8: is active in, IBA | located in, ISS
- Plekhb1: is active in, IBA | located in, TAS PMID:15976448; IEA; ISO
- Pllp: located in, EXP PMID:11707781; IEA
- Pln: is active in, IBA | located in, EXP PMID:20890288; IEA; ISO
- Plpp4 (phospholipid phosphatase 4): is active in, IBA | located in, ISS; IEA
- Plxna1: located in, IDA (part of brain) PMID:11241833; IEA
- Pmp22: located in, IDA PMID:12359155; IEA
- Pnkd: located in, IEA; ISO PMID:22214848
- Pnpla3: located in, IDA PMID:11431482; IDA PMID:22560221; IEA; ISO
- Pnpla6 (patatin-like phospholipase domain containing 6): located in, IDA PMID:18086666; IEA
- Popdc1: located in, IDA PMID:10882522; IDA PMID:16188940; EXP PMID:22354168; IEA; 1 more
- Popdc2: located in, IDA PMID:10882522; IEA; ISO
- Popdc3 (popeye domain containing 3): located in, IDA PMID:10882522; IEA
- Ppm1a: located in, IDA PMID:23088624; IEA; ISO
- Ppm1b: located in, IDA PMID:23088624; IEA
- Ppp1r14c: located in, ISO PMID:11812771
- Ppp1r3f: located in, IEA; ISO PMID:21668450
- Prcd: located in, EXP PMID:27509380; EXP PMID:27613864; IEA; ISO
- Prf1: is active in, IDA PMID:35148176; IBA; ISO | located in, IDA PMID:21037563; IEA; ISO
- Prickle1: is active in, IMP PMID:27378169
- Prkca (protein kinase C, alpha): located in, IDA PMID:18323529; IEA
- Prkcb: located in, IDA PMID:18323529; IEA
- Prkcd: located in, IDA PMID:18323529
- Prkce: located in, IDA PMID:16270034; IDA PMID:18323529
- Prnp: located in, IDA PMID:24225951; IEA
- Prol1: located in, IDA PMID:11389866
- Prrg2: located in, TAS PMID:11042109
- Prrt2: located in, IDA PMID:22101681; IEA
- Prss21: located in, IDA PMID:11861648; IDA (part of sperm) PMID:23943622
- Prss32: located in, IDA PMID:14583634
- Psca: located in, TAS PMID:11238029
- Psd3 (pleckstrin and Sec7 domain containing 3): located in, IDA (part of brain) PMID:16707115
- Psen1: located in, IDA PMID:10854253; IDA PMID:12684521; IDA PMID:15474363; IDA (part of fibroblast) PMID:15634781; 4 more
- Psen2: located in, IDA PMID:12684521; IDA PMID:15886206; IDA PMID:9535056; IDA PMID:9950750; 1 more
- Pstpip2: located in, IDA PMID:9804836; IEA
- Ptdss2: located in, IDA PMID:10938271; IDA PMID:23071296; IEA
- Ptges: is active in, IBA | located in, EXP PMID:11795891; IEA; ISS; ISO
- Ptk7: located in, IDA PMID:20704721
- Ptpn4: located in, IDA PMID:33158444; IEA
- Ptpra: located in, IMP PMID:22801373
- Rab11a: located in, IDA (part of testis) PMID:22139371
- Rab11fip3 (RAB11 family interacting protein 3 (class II)): located in, IDA PMID:15883036
- Rab24 (RAB24, member RAS oncogene family): located in, EXP PMID:10660536; EXP PMID:12323076; IEA; ISO
- Rabac1: located in, IDA PMID:11535589
- Rac1 (Rac family small GTPase 1): located in, IDA PMID:14657280; ISO
- Rac2: located in, IDA PMID:12176888; IEA
- Ralbp1: is active in, IBA | located in, ISS (part of erythrocyte); IEA; ISO
- Rap2a: located in, IDA PMID:19061864; IEA
- Rap2b: located in, IDA PMID:19061864; IEA; ISO
- Rap2c: located in, IDA PMID:19061864; IEA
- Rapsn: located in, IDA PMID:20053883
- Rcc2: colocalizes with, IEA; ISO | is active in, IBA
- Rdh10: located in, IDA PMID:17473173; IEA; ISO
- Rgs16 (regulator of G-protein signaling 16): located in, IDA PMID:10373502; IEA
- Rgs17: located in, EXP PMID:15827571; EXP PMID:16900103; IEA
- Rgs9bp: located in, TAS PMID:14625292; IEA
- Rhbg: located in, IDA PMID:16131648; IEA
- Rhd: located in, IDA (part of erythrocyte) PMID:10329015; IEA; ISO PMID:12459264
- Rhob: located in, IDA PMID:8939998; ISO; IEA
- Ric3: located in, IDA PMID:19812337
- Ric8a: located in, IDA PMID:17593019
- Rnf112 (ring finger protein 112): located in, EXP PMID:26212327; IEA
- Rnf130: located in, NAS PMID:10806348; IEA
- Rnf5: is active in, IBA | located in, IDA PMID:23093945; IEA
- Robo4: located in, TAS PMID:11944987; IEA
- Ror1: located in, EXP PMID:27162350; ISO
- Rpl29: located in, IDA PMID:9737974
- Rpl7a: located in, IDA PMID:10848616; IEA; ISO
- Rps23rg1: located in, IDA PMID:19914182
- Rpsa: located in, ISO PMID:9588904
- Rttn: located in, ISS PMID:11900971
- Rxfp3 (relaxin family peptide receptor 3): located in, IC PMID:16378626; IEA
- Ryk: located in, IDA (part of hair follicle) PMID:10030667; IDA PMID:19000841; IDA PMID:8394755
- Ryr1: located in, IDA PMID:12704193; IDA PMID:7832748; IEA
- Ryr2: located in, IC PMID:14593104; IDA PMID:17431507; IEA; ISO
- Sag: located in, EXP PMID:16421323; IEA
- Samd8: located in, NAS PMID:14685263
- Sash1: located in, IDA PMID:23776175
- Scarb1: located in, IDA PMID:9148942; IEA
- Scd4: located in, IDA PMID:12815040; ISO
- Scn1a: located in, IDA PMID:10827969; IDA PMID:17537961; IEA
- Scn2a: located in, IDA PMID:10827969; IDA PMID:17537961; IEA
- Scn3a: located in, IDA PMID:17537961; IEA
- Scn8a: located in, IDA PMID:17537961; IEA
- Scnn1a: located in, IDA PMID:10409305; IDA PMID:17715136; IDA (part of metanephros) PMID:21413931; IEA
- Scnn1b: located in, IDA PMID:10409305; IDA PMID:17715136; IEA
- Scnn1g: located in, IDA PMID:10409305; IDA PMID:17715136; IDA (part of metanephros) PMID:21413931; IEA
- Sdc3: located in, IEA; ISS (part of prosomere); ISO
- Sdf2l1 (stromal cell-derived factor 2-like 1): located in, IEA; ISO PMID:23444373
- Sec61a1: located in, IEA; ISO PMID:22375059
- Sec61b (SEC61 translocon subunit beta): is active in, IBA | located in, IEA; ISO PMID:22375059
- Sec61g: located in, IEA; ISO PMID:22375059
- Sec62 (SEC62 homolog, preprotein translocation): located in, IEA; ISO PMID:22375059
- Sec63: located in, IEA; ISO PMID:22375059
- Selp: located in, IDA (part of branched duct epithelial cell; part of mesenteric vein) PMID:15956287; IDA PMID:7688665; IEA
- Sema4b: located in, IDA (part of brain) PMID:15978582; IEA
- Sema4d: located in, TAS PMID:22019888
- Sema4f: located in, IEA; ISO PMID:10051670
- Sema5a: located in, IDA PMID:12506007; ISS (part of prosomere); IEA; ISO
- Sema6a: located in, NAS PMID:10993894
- Septin7: is active in, IDA PMID:22809625
- Sgpp1: located in, IDA PMID:10859351; IDA PMID:11756451
- Sh3glb1: is active in, IBA | located in, IDA PMID:12456676
- Shh: located in, IDA PMID:18477453
- Siglece: located in, IEA; ISS PMID:11171044
- Sirt3 (sirtuin 3): located in, IDA PMID:11056054
- Sis: located in, IDA (part of intestinal villus) PMID:17272516
- Skint1: located in, IEA; ISM PMID:18408721
- Slc10a1: located in, IDA PMID:11279518; IEA
- Slc12a9: located in, IEA; ISO PMID:11239002
- Slc13a3: located in, IDA PMID:11287335; IEA
- Slc14a1: located in, TAS PMID:11792714; IEA
- Slc14a2: located in, IEA; ISS PMID:11029290
- Slc15a1: located in, IDA PMID:11004485; IEA
- Slc15a2: located in, IDA PMID:11027540; IEA
- Slc1a1: located in, IDA PMID:29350434; IEA; ISO
- Slc1a2: located in, IDA PMID:29350434; IEA
- Slc1a6: located in, IDA PMID:20231455; IEA
- Slc22a12: located in, IDA PMID:14747372; IEA; ISO
- Slc22a5: located in, IC PMID:11010964; IEA
- Slc24a2: located in, IDA PMID:16407245; IEA
- Slc24a4: located in, IDA PMID:24621671; IDA (part of brain) PMID:33199372; IEA
- Slc26a3: located in, IDA PMID:21976599; IEA
- Slc26a4: located in, IDA PMID:17409310; IEA
- Slc26a6: located in, IDA PMID:11842009; IDA PMID:21976599; IEA; ISO
- Slc26a7 (solute carrier family 26, member 7): located in, IC PMID:15591059; IEA
- Slc26a8: located in, EXP PMID:17517695; IEA; ISO
- Slc2a1: located in, IDA (part of oocyte) PMID:11259273; IEA; ISO
- Slc2a12: is active in, IBA | located in, IDA PMID:23041416; IEA
- Slc2a4: located in, IDA PMID:14562105; IDA (part of cell of skeletal muscle) PMID:16455755; IDA PMID:23041416; IEA
- Slc30a5: located in, IEA; ISO PMID:11904301
- Slc31a2: located in, IDA PMID:24167251; IEA; ISS; ISO
- Slc35a1: located in, IDA PMID:30985278; IEA
- Slc38a1: located in, IDA PMID:11325958
- Slc38a3: located in, IDA PMID:19458124
- Slc38a8 (solute carrier family 38, member 8): is active in, IBA | located in, EXP PMID:25451601; IEA
- Slc39a12: located in, EXP PMID:23716681; IEA
- Slc44a1: located in, IDA PMID:15474312
- Slc45a1: is active in, IBA | located in, ISS; ISO
- Slc4a1: located in, IDA PMID:17690150; IEA
- Slc4a2 (solute carrier family 4 (anion exchanger), member 2): located in, IDA PMID:17690150; IEA
- Slc4a4: is active in, ISO | located in, IEA; ISO
- Slc4a8: located in, IDA (part of oocyte) PMID:18359573; IDA (part of brain) PMID:18359573; IEA
- Slc4a9: located in, IDA PMID:17409310; IEA
- Slc51a (solute carrier family 51, alpha subunit): located in, IDA PMID:17650074; IEA
- Slc51b: located in, IDA PMID:17650074; IDA PMID:22535958
- Slc5a4a: located in, IC PMID:22301059; IEA
- Slc5a4b: located in, IC PMID:22301059; IEA
- Slc5a7: located in, NAS PMID:15173594; IEA; ISO
- Slc6a15: located in, IDA PMID:16185194; IEA; ISO
- Slc6a9: located in, IC (part of brain) PMID:1618338; IEA
- Slc7a1: located in, IC PMID:8385111; IEA
- Slc7a11: located in, IDA PMID:29350434; IEA
- Slc7a2: located in, IDA PMID:8187816; IEA
- Slc8a1: located in, TAS PMID:15336980; IDA PMID:16407245; IEA
- Slc9a1: located in, IDA PMID:12619893; IEA
- Slco1a1: located in, IDA PMID:11279518; IEA; ISO
- Slco1a4: located in, IDA PMID:11279518; IEA
- Slitrk1: located in, IEA; ISS PMID:14550773
- Slitrk2: located in, IEA; ISS PMID:14550773
- Slitrk3 (SLIT and NTRK-like family, member 3): located in, IEA; ISS PMID:14550773
- Slitrk4: located in, ISS; IEA; ISS PMID:14550773
- Slitrk5: located in, IEA; ISS PMID:14550773
- Slitrk6: located in, ISS PMID:14550773
- Slmap: located in, IDA PMID:10986292; IEA
- Snap25: located in, IDA PMID:19546860
- Snap47: located in, IDA PMID:23395379
- Snapin: located in, EXP PMID:12877659; IEA
- Snx1: located in, IDA PMID:9819414; ISO
- Snx2: located in, IDA PMID:9819414; IEA; ISO
- Soat2 (sterol O-acyltransferase 2): located in, IDA PMID:12077311; IDA PMID:9756919; IEA
- Sorbs1: located in, IDA PMID:9447983
- Sorl1: is active in, IBA | located in, IDA PMID:11082041; IEA; ISO
- Spaca6: located in, ISM PMID:24275887
- Sphk2: located in, IDA PMID:10751414; IEA; ISO
- Sprn: located in, IDA PMID:22619325; IEA
- Spry2: located in, IDA (part of cardiocyte) PMID:18508928; IEA
- Spta1: located in, IDA (part of erythrocyte) PMID:18723693; IEA
- Sptan1: located in, IDA (part of erythrocyte) PMID:18723693
- Sptb: located in, IDA (part of erythrocyte) PMID:18723693
- Sptbn1: located in, IDA (part of erythrocyte) PMID:18723693
- Src: located in, IMP PMID:22801373; ISO
- Srebf1: located in, IDA PMID:11090130
- Srebf2: located in, IDA PMID:11090130
- Srpra: located in, NAS PMID:16439358; IEA; ISO PMID:22375059
- Srprb: located in, NAS PMID:16439358; IEA; ISO PMID:22375059
- Sstr1: located in, IDA PMID:7929134; IEA
- Sstr2: located in, IDA PMID:7929134; IEA
- Stard10: is active in, IBA | located in, IDA (part of liver) PMID:23200860; IEA
- Stbd1: is active in, IBA | located in, ISS; IEA
- Stim2: located in, ISA PMID:11463338
- Stk11: located in, IDA PMID:11297520; IDA (part of testis) PMID:18854309; IEA; ISO
- Stk39: located in, IDA PMID:12386165
- Stmn1: located in, IDA PMID:10712642
- Stt3a: located in, IDA PMID:14576154; IEA
- Stx1a: located in, IDA PMID:10712642; IEA
- Stx1b: located in, IDA PMID:10468580; IEA
- Stx3: located in, IDA PMID:23395379; IEA
- Stx6: located in, IDA PMID:15886206; IEA
- Suco: is active in, IBA | located in, IDA PMID:20440000; IEA
- Sun1: located in, IDA PMID:16380439
- Syngap1: located in, IDA PMID:15014045; IEA
- Synm: located in, IDA PMID:16817202
- Syp: located in, IDA PMID:15748150; IDA PMID:18706977; IEA
- Sypl1: located in, IDA PMID:8707851; IEA
- Syt14: located in, IEA; ISS PMID:12801916
- Syt15: located in, IDA PMID:12765241; IEA
- Syt16: located in, ISS PMID:12801916
- Syt4: located in, NAS PMID:7892240; TAS PMID:8058779; IEA
- Syt6: located in, IDA PMID:10531344; IEA
- Sytl1: located in, IDA PMID:11243866
- Sytl2: located in, IDA PMID:11243866
- Sytl3: located in, IDA PMID:11243866
- Taar1: located in, IC PMID:11459929; IEA; RCA PMID:15718104
- Taar2: located in, IEA; RCA PMID:15718104
- Taar3: located in, IEA; RCA PMID:15718104
- Taar5: located in, IEA; RCA PMID:15718104
- Taar6: located in, IEA; RCA PMID:15718104
- Taar7a: located in, IEA; RCA PMID:15718104
- Taar7b: located in, IEA; RCA PMID:15718104
- Taar7d: located in, IEA; RCA PMID:15718104
- Taar7e: located in, IEA; RCA PMID:15718104
- Taar7f: located in, IEA; RCA PMID:15718104
- Taar8a: located in, IEA; RCA PMID:15718104
- Taar8b: located in, IEA; RCA PMID:15718104
- Taar8c: located in, IEA; RCA PMID:15718104
- Taar9: located in, IEA; RCA PMID:15718104
- Tacstd2: located in, IDA PMID:23070813; IEA
- Tas2r134: is active in, IBA | located in, NAS PMID:12734386; IEA
- Tas2r135: is active in, IBA | located in, NAS PMID:12734386; IEA; ISO
- Tas2r136: is active in, IBA | located in, NAS PMID:12734386; IEA; ISO
- Tas2r137: is active in, IBA | located in, NAS PMID:12734386; IEA
- Tas2r138: is active in, IBA | located in, NAS PMID:12734386; IEA
- Tas2r139: is active in, IBA | located in, NAS PMID:12734386; IEA
- Tas2r140: is active in, IBA | located in, NAS PMID:12734386; IEA
- Tas2r143: is active in, IBA | located in, NAS PMID:12734386; IEA
- Tas2r144: is active in, IBA | located in, NAS PMID:12734386; IEA
- Tbc1d13: located in, IDA PMID:22762500; IEA
- Tctn1: located in, IDA PMID:22179047
- Tek: located in, ISM PMID:8415706
- Tenm3: located in, IDA PMID:17478416; IEA
- Tfcp2l1: located in, IDA (part of duct epithelial cell; part of submandibular gland) PMID:17079272
- Tfr2: located in, ISA PMID:10681454
- Tfrc: located in, IMP (part of erythrocyte) PMID:20080761
- Tgm2: located in, TAS PMID:11274171
- Tiam2 (T cell lymphoma invasion and metastasis 2): is active in, IBA | located in, IDA PMID:11707441
- Tie1: located in, ISM PMID:8415706
- Tjp1: located in, IDA (part of trophectodermal cell; part of trophectoderm) PMID:15788452
- Tlr1: located in, NAS PMID:11081518; IEA
- Tm4sf20: is active in, IBA | located in, IEA; ISS
- Tmem108: located in, EXP PMID:17287360; IEA
- Tmem17: located in, IDA PMID:22179047
- Tmem231: located in, IDA PMID:22179047
- Tmem86b: is active in, IBA | located in, IEA; ISS; ISO
- Tmod1: located in, IDA (part of erythrocyte) PMID:18723693
- Tmub1 (transmembrane and ubiquitin-like domain containing 1): located in, EXP PMID:18665261; ISS; IEA; ISO
- Tnfrsf13c: located in, IEA; ISO PMID:11509692
- Tnfrsf1b: located in, IDA PMID:10747083; IEA
- Tpcn1: located in, IDA PMID:29562233; IEA
- Tpgs1: located in, ISS PMID:12242242
- Trdn: located in, TAS PMID:11707337; IEA
- Trf: located in, IMP (part of erythrocyte) PMID:20080761
- Trpa1: located in, IEA; ISS PMID:12654248
- Trpc7: located in, IC PMID:10488066; IEA
- Trpm4: located in, IEA; ISO; ISO PMID:12799367
- Trpm8: located in, IDA PMID:11893340; ISS PMID:12654248
- Trpv1: located in, IEA; ISO; ISS; ISA PMID:15883036
- Trpv3: located in, IDA PMID:12016205; IEA
- Trpv6: located in, IEA; ISS PMID:12077127
- Tspan9: located in, IDA PMID:18795891; IEA
- Ttc8: located in, IDA (part of testis) PMID:22139371; IEA
- Ttk: located in, ISM PMID:1375325
- Ttyh1: is active in, IDA PMID:31079925 | located in, IEA
- Ttyh2: located in, IEA; ISS PMID:11597145
- Tyr: located in, TAS PMID:9918801; IEA
- Uaca: located in, IDA PMID:12761289
- Ubqln2: located in, EXP PMID:10549293; IEA
- Ugcg: is active in, IBA | located in, ISO; IEA
- Ulk1: located in, IDA PMID:15014045
- Upk1a: located in, IDA PMID:11739641; IEA; ISS
- Ush1g: located in, ISS PMID:12651873
- Usp2: located in, EXP PMID:26756164; IDA PMID:26756164; IEA
- Vamp2: located in, IEA; ISS; ISO; ISO PMID:22375059
- Vangl1: located in, IEA; ISS PMID:15456783
- Vangl2: located in, IEA; ISS PMID:15456783
- Vapb: located in, IDA PMID:14561759
- Vdac1: located in, IDA PMID:18988731; IEA; ISO
- Vldlr: located in, IEA; ISO PMID:15082773
- Vnn1: located in, TAS PMID:8934567
- Vps26b: located in, EXP PMID:16190980; IEA
- Vps35: located in, IEA; ISA PMID:11112353
- Vps51: is active in, IBA | located in, IEA; ISO PMID:25799061
- Vps52: located in, IEA; ISO PMID:25799061
- Vps53: located in, IEA; ISO PMID:25799061
- Vrk2: located in, IDA PMID:14645249
- Vsnl1 (visinin-like 1): located in, IDA PMID:16731532
- Vstm5 (V-set and transmembrane domain containing 5): located in, IDA PMID:27683913; IEA
- Vti1b: located in, IDA PMID:29437892; IEA
- Wdfy3: located in, EXP PMID:27648578; IEA; ISO PMID:15292400
- Wipi2: colocalizes with, ISO
- Yap1: located in, IDA PMID:23863479
- Yrdc: located in, IDA PMID:2675563
- Zap70 (zeta-chain (TCR) associated protein kinase): located in, IDA PMID:15599401
- Zbed3: located in, IDA PMID:19141611; IEA
- Zc3hav1: located in, EXP PMID:23776219; IEA
- Zfand2b: located in, IDA PMID:18467495
- Zfp106: located in, IDA PMID:9507006
- Zfyve1: colocalizes with, IEA; ISO
- Zfyve27: located in, IDA PMID:24668814
- Zmpste24: located in, IDA PMID:11399759; IEA
- Zmynd19: is active in, IBA | located in, IDA PMID:15950311
- Znrf1: is active in, IBA | located in, IEA; ISO PMID:22797923

Genes annotated directly: located in, ISS; ISO (17):
- Cdk5r1 (cyclin dependent kinase 5, regulatory subunit 1)
- Cpne1 (copine I)
- Ap5m1 (adaptor-related protein complex 5, mu 1 subunit)
- Creb3 (cAMP responsive element binding protein 3)
- Creb3l1 (cAMP responsive element binding protein 3-like 1)
- Cdk5 (cyclin dependent kinase 5)
- Mia3 (MIA SH3 domain ER export factor 3)
- Naaladl1 (N-acetylated alpha-linked acidic dipeptidase-like 1)
- Tmed2 (transmembrane p24 trafficking protein 2)
- Tmed10 (transmembrane p24 trafficking protein 10)
- Mark2 (MAP/microtubule affinity regulating kinase 2)
- Emc10
- Dock4 (dedicator of cytokinesis 4)
- Dip2a (disco interacting protein 2 homolog A)
- Gsk3b (glycogen synthase kinase 3 beta)
- Gnai1 (G protein subunit alpha i1)
- Madd (MAP-kinase activating death domain)

Genes annotated directly: located in, IEA (2902):
mt-Co1, Moxd2, Slc23a3, Spata31f1e, Stxbp5, Spred2, Gnrhr, Xkrx, Slc60a1, Kcnj8, Cnih4, Vmn1r169, P2ry13, Scamp4, Tlr4, H2-Q10, Tmem234, Cemip2, Frmd3, Slc39a2, Slc6a13, Pigg, Ankrd46, Vmn1r29, Ephb3,
Vmn1r58, Emp3, Tmem169, Rap1a, Snorc, 2610528J11Rik, Fam171b, Slc22a3, Tmem51, Mfn2, Htr1b, Unc13c, Edar, Cdan1, Xkr8, Gpr171, Bace2, Odf4, Dpy19l2, Dcaf17, Prss46, Rhbdf1, Klrb1f, Gcnt1, Rit2,
Vmn2r7, Nynrin, Otof, Slc24a5, Greb1, Gpr141, Chrna5, Vmn1r151, Gabrg3, Slc10a6, Abcc3, Stx19, Layn, Il5ra, Elovl2, P2rx1, Ceacam18, Rfng, Hs2st1, Palmd, Pam, Slc35f5, Unc5a, Pcdhb4, Pttg1ip2,
Rpn2, Bean1, Stard13, Cckar, Ntrk2, Or5m11, Slc12a1, Slc30a2, H2-M10.2, Arhgap1, Tmem63c, Epha2, Abcc1, Ephb6, Vmn1r232, Mmp15, Pcdh1, Rhebl1, Ms4a19, Glipr1, Syt7, Slc12a2, Vmn1r28, Syt3, Slc9a5,
Gabra1, Lrrn3, Slc35g2, Dsg4, Cd7, B3galt6, Vmn2r71, Mrgprb3, Pnpla7, Zdhhc8, Gpr157, Abcd2, 2410137M14Rik, Gpr119, Vmn1r20, Fut1, Tgtp1, Gpr33, Abcg3, Cyb561d1, H2-K1, Tmem229a, Tmem247, Vmn1r222, Gpr34,
Loxl2, Yipf4, Xkr6, Loxl4, Sdc4, Dlk2, Klra6, Kcnn3, Tmem143, V1ra8, Or4a76, Cnr1, Slc7a10, Egf, Smim20, Fpr-rs3, Lmtk3, Gpa33, Ssc4d, Slc28a3, Vmn1r32, Atp2b2, Clcn1, Vmn1r230, Tmco4,
Rnf217, Cldnd1, Or7g23, Tpte, Map1lc3a, Igtp, Tmem200a, Fnd3c2, Mrgpra2a, Rims1, Vmn1r160, Pcdhb1, Cd320, Dsc3, Vmn2r53, Slc10a4, Pcdhb10, Fut2b, Flnc, Vmn1r65, Ehbp1, Ap2a1, Piezo1, Adam2, Slc37a4,
Adgrf1, Arhgap27, Cd4, Gabrr3, Tmem255b, Slco6c1, B3galt2, Tas1r3, Vmn1r227, Myadm, Prlr, Syne2, Cldn13, Vmn2r31, Slc6a4, Vmn2r73, Dnajc4, Ms4a6b, H2-T23, Tmem275, Vmn1r191, Ssr3, Slc5a12, Vmn1r77, Arfgef1,
Stt3b, C130074G19Rik, Tmed7, Rdh8, Hpse2, Nptxr, Comtd1, H2-M10.1, Slc16a7, Tmem52b, Slc7a13, Ms4a6d, Adam21, Sspn, Snx15, Cacng3, Tmem198, B3gnt5, F830016B08Rik, Itm2b, Tmem141, Npdc1, Tspan7, Ms4a4c, Mrgprx2,
Myh7b, Vmn2r62, Vmn1r124, Ccr4, P2ry4, Slco1a6, Tnfsf11, B3gat1, Rnft2, Specc1, Gpr153, Ms4a15, Sfxn2, Fas, Cd28, Mrgpra2b, Chrm3, Vmn1r68, Eps15l1, Fpr-rs7, Vmn2r61, Tmem38a, Tnfrsf17, Mpdu1, Slc13a1,
Adam4, Ptpro, H2-M3, Tmem236, Shisal2a, Mpz, Gbf1, Ms4a6c, 1110032F04Rik, Gprc5a, Aatk, Izumo3, Pigp, Corin, Tmem107, Rhbdl1, Htr3a, Tram1, Teddm1b, Ergic1, Immp2l, Klra10, Slc6a20a, Aqp6, Chodl,
Abo, Clec9a, Cyyr1, Fxyd4, H2-M10.3, Vmn2r110, Sgce, Tmem98, Lrp11, Tvp23a, Fzd10, Ugt2a2, Ms4a1, Tmem154, Cldn5, Mpig6b, Cystm1, Skint2, Gp9, Phlda3, Vmn1r31, Slc22a23, Vmn1r89, Gpr101, Gpr149,
Cdh26, Cdhr2, Vegfb, Il27ra, Nox1, Krtcap3, Vamp3, Syt12, Gpr179, Vmn1r53, Spata31f1d, Il13ra1, Slc35a5, Catsper1, Gpr39, Abca12, Ugt1a8, Ldlrad1, Tmc1, Scai, Spata31d1d, Cdh2, Oprl1, Pdzk1, Areg,
Cd151, Pcdhb21, Tmem239, Kcnk7, Zan, Klrb1, P2ry2, Adck5, Kdr, Vmn2r27, Mettl25b, Vmn1r7, Man1a, Mrgpra6, Vmn1r63, Vmn2r75, Mmd2, Ogfr, Niban2, Slc2a2, Mfsd6, B3galnt1, Tbxa2r, Tnfrsf12a, Ccrl2,
Vmn2r113, Slc71a2, Cdh19, Or5bb12, Ifitm6, Qsox2, Gpr180, Tmem185b, Vmn2r109, Mapk10, Trpm2, Vmn2r42, Mamdc2, Or4a39, Vsig2, Tlcd2, Ltbr, 9930111J21Rik1, Rgs14, Vmn1r195, Prlhr, Vipr2, Slc22a19, Higd1b, Elovl5,
Pla2g4d, Vmn2r41, Vmn1r85, Vmn2r-ps158, Sft2d1, Cldn9, Ltb4r1, Or4a15, Slc9a4, Ace3, Slc22a8, Glt8d2, Hpse, Slco2a1, Ugt3a1, Stx7, Csmd1, Vmn1r225, Sstr3, Lrfn5, Ralb, H2-Ob, Slc31a1, Mras, Cldn22,
Vmn1r122, Dnaja2, Doc2g, D17H6S56E-5, Gpr87, Tmem37, Adgrb3, Gltd3, Spem3, Tmem254, Or4p21, Tmem190, Jtb, Plp2, Adam34l, Nalf2, Or8k21, P2rx3, Vmn1r198, Vmn2r22, Ptprd, Cd6, Fam234b, Pcdhb3, Gcnt2,
Tmem184a, Npffr1, Slc61a1, Htr6, Vmn2r63, Lfng, Slc12a6, C3ar1, Vmn1r197, Gpr52, Arhgef12, Gm4841, Atp9a, Tmem191, Ier3, Susd6, Ccdc32, Slc25a54, Vmn1r200, Sctr, Ptprb, Gm5134, Tspan12, Tspan14, Stx11,
Npffr2, Mrgprx1, Cdh12, Atp4a, Chrm1, Vmn2r85, Vegfa, Or4a73, Akap6, Frs3, Atp8b1, Prss50, Lrrc4, Tex29, Prokr2, Gp5, Syt9, Fam162b, Or6c204, Slc6a21, Cox15, Procr, Cldn10, Vmn2r82, Slc38a12,
Clec10a, Or51p1, Il1rl2, Npy6r, Nucb2, Htr1a, Adam6b, Slc29a3, H2-Q9, Vmn1r90, Lrit2, Adgrb2, Vmn1r76, Pcdhb20, Slc6a14, Sft2d2, Ntsr1, Or4f14c, Slc34a1, Csf2rb, Slc26a10, Htr2a, Gxylt2, Galr3, Vmn1r62,
Gpr15, Vmn1r206, Cdh22, Cd63, Tlcd3b, F830045P16Rik, Vmn1r3, Slc39a9, Slc2a5, Efna1, Grk6, Gabrr2, Tmem263, Kcnc3, Rgs9, Ms4a10, Jak3, Plekha4, Ssmem1, Vsig10, Vmn2r115, Gosr1, Cdh3, Vmn1r79, Ctla4,
Qrfprl, Clcn4, Cdhr17, Vmn2r72, Gxylt1, Cldn34b1, Grid1, Vmn2r59, Aplp2, Gpr165, Fxyd3, Cd200l1, Tmem205, Calhm5, Xpr1, Synpr, Vmn2r102, Gpr21, Slco4a1, Pdgfa, Stx2, Slco1a8, Oxgr1, Abca7, Vmn1r72,
Asap1, Slc8a2, Mst1r, AI467606, P2ry10, Skint7, Chrng, Agpat1, Vmn1r120, Efna2, Kcnk10, Mfsd2b, Rhbdl3, Pcdh9, Tmem33, Tspan6, Vmn1r192, Vmn1r10, Paqr6, Cemip, Slc5a5, Mfsd12, Skint8, H2-T24, Man1c1,
Dnajc5g, Icam2, Csf3r, Pgf, Bdkrb2, Oca2, Vmn1r233, Cx3cr1, Pcdhb14, Avpr2, Vmn1r116, Flt3l, Vmn1r211, Slc5a1, Adgrg3, Slc60a2b, Vmn2r37, Odr4, Acvr2a, Cacng2, Rap1b, Vmn2r4, Lpar5, Vmn1r35, Celsr3,
Gpr55, Fmo6, Slc20a2, Gpr3, Vmn2r28, Pcdhac1, Teddm3, Tmem125, Tmem237, Arxes1, Tmem269, Cd164l2, Ccr1, Atp12a, Adra2b, Cd163, Tmem80, B3galnt2, Akt3, Slc6a2, Vmn2r26, Abca8a, Iigp1, Tlr2, Syt11,
Cyp26c1, Tmem63b, Pdcd1, Slc9c1, Glt6d2, Aph1b, Slc26a9, Tlcd1, Rala, Laptm5, Tmem41a, Ugt2b35, Tmem212, Ifitm1, P2ry1, Filip1l, Ptgdr2, Pign, Gm4787, Cyp20a1, Tmem87b, Or52z15, Slco3a1, Ptgir, Vmn2r121,
Edem1, Epha3, Robo3, Kcnq2, Tmprss2, Nlgn4l, Vmn2r130, Cmklr1, Clcn3, Gabrb2, Slc39a4, Slc22a26, Opn5, Il13ra2, Il10rb, Csf1, Slco1a5, Or4a80, Il4ra, Abca15, Adgre1, Kcnh6, Cd82, Slc7a7, Pcdh17,
Cldn17, Cldn11, Srd5a1, Dsc1, Rab30, Htr1f, Aqp5, Tmem196, Bcap29, Il21r, Tmem185a, Vmn2r84, 4930522H14Rik, Spa17, Plppr3, Cldn23, Mtcl3, Tnfsf18, Tm2d2, Vmn1r208, Slc12a7, Abcd1, Tmem45a2, Or52b4i, Kcnj14,
Vmn1r88, Taar4, Abcc10, Abhd14a, Hpcal1, Gal3st2c, Bet1, Slc22a14, Plppr2, Gpr12, Slc34a3, Pigu, Pcdhb2, Tmem38b, Acer1, Sorcs3, Cmtm4, Cd68, Prrt1, Pomt2, Vmn1r170, Ifi27, Tpcn2, Or2h1, Uts2r,
Ffar2, Adra1d, Avl9, Tmem198b, Acvrl1, Slc7a4, Adcy8, Kcnh3, Pdgfd, Vmn2r2, Vmn2r55, Npnt, Tlr11, C2cd2, Mrgprb8, Vmn1r167, Gdi2, Adgrf3, Sucnr1, Lgals3bp, Cd276, Or56a41, Vmn2r25, Adam28, Diras2,
Fam163a, Lpcat2b, Clcnka, Flrt1, Gpr18, Plxdc2, Or4a2, Rnf150, Mrgprd, Cyb5r1, Tnfrsf10b, Vmn1r193, Mob4, Itga4, Syngr4, Tmem120b, H2-DMa, Sdc1, Vmn2r117, Vmn1r173, Slc7a12, Epha1, Tram2, Vmn1r71, Slc29a4,
Vmn1r78, Abca8b, Prnd, Tmem232, Vmn1r238, Or2w1, Prokr1, Adam20, Cog3, Tpbgl, Fut2, H2-Q2, Slc22a13, Or13p3, Scarf2, Sel1l2, Abcb7, Syt2, Ncam1, Pigc, Cnga3, Gipr, Itm2a, Vmn1r46, Gal3st3,
Dpy19l1, Prrt4, Tmc4, Tyk2, Slc39a6, Mmd, Mxra8, Vmn2r60, Vmn1r48, Cplane1, Ndufaf2, P2ry10b, Lysmd4, Atp11c, S1pr2, Slco1b2, Or2d2b, Rnf122, Slc35f3, Vmn2r98, Cnga4, Or10w3, Agtr1a, Klrb1a, Hephl1,
Pcnx3, Vmn1r81, Adra2a, Adam7, Fpr3, Ctxn1, H2-T27, Stum, Susd4, Scn11a, Or10ak9, Dlc1, Vmn2r24, Vmn1r220, Qrfpr, Adam12, Slc9d1, Alk, Cacng5, Or13p8, Epha4, Selenoi, Srd5a2, Slc16a3, Pcdh18,
Slc1a3, Gpr143, Fpr1, Edem3, Gpr37l1, Chrna9, Cd72, Ms4a12, Cnga2, Tmem145, Pcdhb18, Gpr155, Slc4a3, Mymk, Aqp11, Slc30a6, Unc93a2, Or10ak7, Ctxn3, Tmem266, Fzd3, Tcp11, Atp13a1, Emp2, 6430571L13Rik,
Tmem255a, Epha8, Tmem218, Vmn1r69, Mcoln3, Tspan17, Cobll1, Rxfp4, Catsper2, Itga1, Slc9b1, Chrm5, Cldn15, Npr2, Smo, Rnf148, Oxa1l, Rhbdd1, Vmn2r32, Eva1b, Stoml2, Tspan15, Telo2, Vmn1r218, Chrna6,
Stk38l, Or10h5, Gm50457, Vmn1r103, Nrsn2, Tmem8b, Skint3, Spata31f1a, Stx18, Vmn1r11, Galr1, Vmn1r64, Rpn1, Slc30a7, Cdh15, Hfe, Sv2b, Cmtm5, Htr1d, Syne4, Kcnk13, Baiap2, Vmn2r52, Dcst2, Vmn1r159,
Ap2s1, mt-Co3, Notch2, Lifr, Slc68a2, Vmn2r81, Gabra5, Gpr75, Yme1l1, Caly, S1pr1, Tmem64, Ebp, Smim36, Slc22a20, Tmem176b, Scn4a, Ms4a18, Mal, Vmn2r97, Gpr4, Cysltr1, Smim29, Vmn1r224, AB124611,
Tspo2, Blcap, Gm30083, Sdhd, Rras2, Eda2r, Ackr5, Cxcr1, Slco2b1, Sun3, Podxl2, Adam19, Kcnt2, Yipf6, Sel1l3, Vmn2r40, Adam8, Mcam, Pgap6, Mrgpra5, Iigp1c, Spata31f1b, Clmp, Or8g18, Cntnap5a,
Fxyd7, Tnfrsf4, Ace2, Gcnt3, Mall, Pacsin1, Ugt2b36, Ggnbp1, Fzd1, Eras, Rnf215, Catsper3, Glp1r, Dhrs3, Traf3, Cmtm3, Snx12, Frem2, Trhr2, Acp4, Kdelr3, Cd207, Tmc5, Cacng4, Or5d20,
Vmn2r103, Or8h6, Ephb2, Fam187b, Gp1bb, Myo9a, Shisal2b, Nphs2, Shisa4, Efnb3, Tecpr1, Vmn1r27, B3gnt8, Trhde, Or4a71, Tbc1d9b, Nrsn1, Vmn2r43, Vmn1r25, Ephx4, Dsg1c, Abca1, Mrgprb2, Cacng8, Rhbdf2,
Fzd8, Bnip3, Vmn1r215, Fndc9, Cmtm8, Sidt1, C5ar2, Col25a1, Pcdhb16, Vsig8, Zdhhc24, Vmn2r88, Vmn2r29, Zdhhc25, Clcn6, Il2rg, Tpo, Tmem123, Chrnb3, Sdha, Leprotl1, Clec1b, 1700025B11Rik, Kcnj3, Slc36a3,
Fzd2, Ntrk1, Abcc9, Adgrf2, Tas1r1, Vmn1r39, Scn10a, Vmn2r96, Catsperg1, Mtnr1b, Adam18, Fzd6, Fam171a1, Smim41, Tspan4, Galr2, Tmem100, Tmem128, Cmtm2a, Vmn1r41, Sdc2, Btn2a2, Fam8a1, Spata31f3, Ocstamp,
Lrfn2, Abcc8, Nrp1, Or8b47, Xkr4, Gpr135, Zdhhc5, Vmn1r201, Pilra, Kcnn1, Slc22a4, Fam241a, Vipr1, Slc6a3, Pomt1, Or4a72, P2ry14, Gpr132, Sidt2, Grm1, Piezo2, Bmpr2, Slc4a11, Arhgap17, Scel,
Slc66a3, Tnf, Stk16, Gabra4, Megf8, Grm2, Atp13a2, Vmn1r223, Adam26a, Fzd9, Npy4r, Vmn2r108, Gm5431, Ctxn2, Pcdh12, Cmklr2, Tcam1, Vmn1r17, Tspan11, Snph, Slc33a1, Vmn2r66, Neto1, Extl1, Spg7,
Drd5, Slc17a9, Slc7a9, Klrb1b, Smim18, Asphd2, Evi2a, Adam39, Gpr161, Ptprg, Cd248, Slc7a15, Adora2b, Or10ak11, Cmtm2b, Abcc6, Vmn2r124, Tmem230, Immp1l, Vmn2r87, Slamf1, Acvr1b, Nox4, Vmn1r14, Vmn2r90,
Slc29a1, Tmem101, Cldn34b3, Skint9, Ptprz1, Ndrg4, Vmn2r56, Or6c7, Vmn1r158, Vmn1r5, Ifi27l2a, Cldn16, Cd5l, Vmn1r82, Cxcr6, Slc23a2, Cd40lg, Ormdl3, Slc6a1, Slc22a17, Vmn2r36, Kcnj9, Ptpn3, Slc39a7, Cldnd2,
Gabra3, Csmd2, Ssr4, H2-M5, Tspan13, Vmn1r199, Vmn2r105, Klrg2, Cacna2d4, Il20ra, Fndc10, Scart1, Tmem252, Ebi3, Thsd7b, Abcg4, Atp8b4, Rheb, Or7r1, Grm5, Dhodh, Slc6a6, Tmem176a, Kremen2, Pirt

GO term: membrane
A lipid bilayer along with all the proteins and protein complexes embedded in it and attached to it.
Identifier: GO:0016020
Parent terms: is a cellular anatomical structure
Child terms with annotated genes: annulate lamellae (7); plasma membrane (6838); clathrin-coated pit (72); outer membrane (253); extrinsic component of membrane (201); organelle membrane (3707); phagophore assembly site membrane (22); nuclear outer membrane-endoplasmic reticulum membrane network (1289); coated membrane (102); side of membrane (773); plasma membrane region (1599); membrane protein complex (1289); membrane microdomain (361)
